Ets1 (Ets proto-oncogene 1, transcription factor) (part 1 of 4)
Mus musculus, TFLink, small- and large-scale evidence

Targets (13605):
1110004F10Rik, 1500011B03Rik, 1700001O22Rik, 1700003F12Rik, 1700003H04Rik, 1700009N14Rik, 1700010I14Rik, 1700012B07Rik, 1700013D24Rik, 1700020A23Rik, 1700020L13Rik, 1700028K03Rik, 1700029H14Rik, 1700034E13Rik, 1700056E22Rik, 1700064H15Rik, 1700102P08Rik, 1700109H08Rik, 1700113H08Rik, 1700122O11Rik, 1810010H24Rik, 1810024B03Rik, 1810049J17Rik, 1810062G17Rik, 2010109A12Rik,
2010315B03Rik, 2200002J24Rik, 2210016L21Rik, 2310009B15Rik, 2310022A10Rik, 2310033P09Rik, 2310057M21Rik, 2310061I04Rik, 2410002F23Rik, 2510039O18Rik, 2610008E11Rik, 2610021A01Rik, 2610028H24Rik, 2610318N02Rik, 2700049A03Rik, 2810021J22Rik, 2810408A11Rik, 3110001I22Rik, 3110070M22Rik, 3110082J24Rik, 3300002I08Rik, 3830403N18Rik, 4833439L19Rik, 4921513I03Rik, 4930407I10Rik,
4930438A08Rik, 4930469K13Rik, 4930470P17Rik, 4930503L19Rik, 4930507D05Rik, 4930519G04Rik, 4930519P11Rik, 4930522L14Rik, 4930523C07Rik, 4930524J08Rik, 4930544D05Rik, 4930550C14Rik, 4930553M12Rik, 4930555F03Rik, 4930558K02Rik, 4930579F01Rik, 4931422A03Rik, 4933406P04Rik, 4933408J17Rik, 4933409G03Rik, 4933424G06Rik, 4933427D06Rik, 4933427D14Rik, 4933430I17Rik, 5330417H12Rik,
5730522E02Rik, 5930422O12Rik, 6030498E09Rik, 6430548M08Rik, 6430550D23Rik, 6820408C15Rik, 8030441M13Rik, 9130008F23Rik, 9130213A22Rik, 9130230L23Rik, 9430015G10Rik, 9430069I07Rik, 9530068E07Rik, A130051J06Rik, A130057D12Rik, A230052G05Rik, A2ml1, A330017A19Rik, A3galt2, A4galt, A630001G21Rik, A630076J17Rik, A630095N17Rik, A730061H03Rik, A830005F24Rik,
A930002H24Rik, A930003A15Rik, A930004D18Rik, A930009A15Rik, AA474408, AA986860, Aaas, Aacs, AAdacl4fm3, Aagab, Aak1, Aamdc, Aamp, Aanat, Aar2, Aars1, Aars2, Aarsd1, Aasdh, Aasdhppt, Aatf, Aatk, AB124611, Abat, Abca1,
Abca12, Abca17, Abca2, Abca3, Abca4, Abca5, Abca6, Abca7, Abca8a, Abca8b, Abcb10, Abcb1b, Abcb4, Abcb6, Abcb7, Abcb8, Abcb9, Abcc1, Abcc10, Abcc12, Abcc2, Abcc3, Abcc4, Abcc5, Abcc6,
Abcc9, Abcd1, Abcd3, Abcd4, Abce1, Abcf1, Abcf2, Abcf3, Abcg1, Abcg2, Abcg3, Abcg4, Abhd10, Abhd11, Abhd12, Abhd13, Abhd14a, Abhd14b, Abhd15, Abhd16a, Abhd17a, Abhd17b, Abhd17c, Abhd18, Abhd2,
Abhd3, Abhd4, Abhd5, Abhd6, Abhd8, Abi1, Abi2, Abi3, Abitram, Abl1, Abl2, Ablim1, Ablim2, Ablim3, Abr, Abra, Abraxas1, Abraxas2, Abt1, Abtb1, Abtb2, Abtb3, Acaa1a, Acaa1b, Acaa2,
Acaca, Acacb, Acad10, Acad11, Acad12, Acad8, Acad9, Acadl, Acadm, Acads, Acadsb, Acadvl, Acap1, Acap2, Acap3, Acat1, Acat2, Acbd3, Acbd4, Acbd5, Acbd6, Acbd7, Accs, Accsl, Acd,
Acer1, Acer2, Acer3, Ache, Acin1, Ackr1, Ackr3, Ackr4, Acly, Aco1, Aco2, Acot1, Acot11, Acot13, Acot2, Acot6, Acot7, Acot8, Acox1, Acox2, Acox3, Acoxl, Acp1, Acp2, Acp3,
Acp5, Acp6, Acrbp, Acsbg1, Acsbg2, Acsbg3, Acsf2, Acsf3, Acsl1, Acsl4, Acsl5, Acsl6, Acsm2, Acss1, Acss2, Actb, Actc1, Actg1, Actg2, Actl6a, Actl6b, Actl7b, Actn1, Actn2, Actn3,
Actn4, Actr10, Actr1a, Actr1b, Actr2, Actr3, Actr3b, Actr5, Actr6, Actr8, Acvr1, Acvr1b, Acvr1c, Acvr2a, Acvr2b, Acvrl1, Acy1, Acy3, Acyp1, Ada, Adad1, Adam10, Adam11, Adam15, Adam17,
Adam19, Adam1a, Adam21, Adam22, Adam3, Adam32, Adam33, Adam9, Adamts1, Adamts10, Adamts13, Adamts17, Adamts2, Adamts3, Adamts6, Adamts8, Adamtsl2, Adamtsl3, Adamtsl4, Adamtsl5, Adap1, Adap2, Adar, Adarb1, Adat1,
Adat2, Adat3, Adck1, Adck2, Adck5, Adcy10, Adcy3, Adcy6, Adcy7, Adcy9, Add1, Add2, Add3, Adgra2, Adgrb2, Adgre4, Adgre5, Adgrf3, Adgrg1, Adgrg3, Adgrg4, Adgrg7, Adgrl1, Adgrl2, Adgrl3,
Adgrv1, Adh5, Adh7, Adhfe1, Adi1, Adipoq, Adipor1, Adipor2, Adk, Adm, Adnp, Adnp2, Ado, Adora3, Adpgk, Adprh, Adprm, Adprs, Adra1b, Adra2b, Adrb2, Adrm1, Adrm1b, Adsl, Adss1,
Adss2, Adtrp, Aebp2, Aen, Afap1, Afap1l1, Afap1l2, Aff1, Aff4, Afg1l, Afg2a, Afg3l1, Afg3l2, Afmid, Afp, Aftph, Aga, Agap1, Agap3, Agbl1, Agbl2, Agbl3, Agbl5, Ager, Agfg1,
Agfg2, Aggf1, Agk, Agl, Agmat, Agmo, Ago1, Ago2, Ago3, Ago4, Agpat1, Agpat2, Agpat3, Agpat4, Agps, Agrn, Agrp, Agt, Agtpbp1, Agtrap, Ahctf1, Ahcy, Ahcyl1, Ahcyl2, Ahdc1,
Ahi1, Ahnak, Ahrr, Ahsa1, Ahsa2, AI182371, AI606181, AI854703, AI987944, Aida, Aif1, Aif1l, Aifm1, Aifm2, Aifm3, Aig1, Aim2, Aimp1, Aimp2, Aip, Airim, Ajm1, Ajuba, Ak1, Ak2,
Ak3, Ak4, Ak5, Ak6, Ak7, Ak8, Ak9, Akain1, Akap1, Akap10, Akap11, Akap12, Akap13, Akap5, Akap7, Akap8, Akap8l, Akap9, Akip1, Akirin1, Akirin2, Akna, Aknad1, Akr1a1, Akr1b1,
Akr1b10, Akr1c13, Akr1c19, Akr1c20, Akr1d1, Akr1e1, Akr7a5, Akt1, Akt1s1, Akt2, Akt3, Aktip, Alad, Alas1, Alcam, Aldh16a1, Aldh18a1, Aldh1a3, Aldh1b1, Aldh1l1, Aldh1l2, Aldh2, Aldh3a1, Aldh3a2, Aldh3b1,
Aldh4a1, Aldh5a1, Aldh6a1, Aldh7a1, Aldh9a1, Aldoa, Aldoart2, Aldoc, Alg1, Alg10, Alg11, Alg12, Alg13, Alg14, Alg2, Alg3, Alg5, Alg6, Alg8, Alg9, Alkbh1, Alkbh2, Alkbh3, Alkbh4, Alkbh5,
Alkbh6, Alkbh7, Alkbh8, Alms1, Alox15, Alox5ap, Alox8, Aloxe3, Alpk2, Alpl, Als2, Als2cl, Alyref, Alyref2, Amacr, Ambra1, Amd1, Amdhd1, Amdhd2, Amelx, Amer1, Amer3, Amfr, Amigo1, Amigo2,
Amigo3, Ammecr1, Ammecr1l, Amn1, Amotl1, Ampd2, Ampd3, Amtn, Amy1, Amz1, Amz2, Anapc1, Anapc10, Anapc11, Anapc13, Anapc15, Anapc15-ps, Anapc16, Anapc2, Anapc4, Anapc5, Anapc7, Ang, Ang2, Angel1,
Angel2, Angpt2, Angptl1, Angptl2, Angptl3, Angptl4, Angptl7, Ank, Ank1, Ank2, Ank3, Ankdd1b, Ankfy1, Ankhd1, Ankib1, Ankk1, Ankle1, Ankle2, Ankmy2, Ankra2, Ankrd10, Ankrd11, Ankrd12, Ankrd13a, Ankrd13b,
Ankrd13c, Ankrd13d, Ankrd16, Ankrd17, Ankrd22, Ankrd24, Ankrd26, Ankrd27, Ankrd28, Ankrd34a, Ankrd35, Ankrd37, Ankrd39, Ankrd40, Ankrd40cl, Ankrd42, Ankrd44, Ankrd46, Ankrd48, Ankrd49, Ankrd50, Ankrd52, Ankrd54, Ankrd55, Ankrd6,
Ankrd60, Ankrd61, Ankrd63, Ankrd9, Anks1, Anks3, Anks6, Ankzf1, Anln, Ano1, Ano10, Ano2, Ano3, Ano5, Ano6, Ano7, Ano8, Anp32a, Anp32b, Anp32e, Anpep, Antkmt, Antxr1, Antxr2, Anxa11,
Anxa2, Anxa2r2, Anxa3, Anxa4, Anxa5, Anxa6, Aoc2, Aoc3, Aopep, Aox1, Ap1ar, Ap1b1, Ap1g1, Ap1g2, Ap1m1, Ap1s1, Ap1s2, Ap1s3, Ap2a1, Ap2a2, Ap2b1, Ap2m1, Ap2s1, Ap3b1, Ap3d1,
Ap3m1, Ap3m2, Ap3s1, Ap3s2, Ap4b1, Ap4e1, Ap4m1, Ap5b1, Ap5m1, Ap5s1, Ap5z1, Apaf1, Apba1, Apba3, Apbb1, Apbb1ip, Apbb2, Apbb3, Apc, Apc2, Apcs, Apeh, Apex1, Apex2, Aph1a,
Aph1b, Api5, Apip, Aplf, Aplp2, Apmap, Apoa5, Apob, Apobec1, Apobec3, Apobec4, Apobr, Apod, Apoe, Apol7e, Apol8, Apold1, Apoo, Apool, App, Appbp2, Appl1, Appl2, Aprt, Aptx,
Aqp11, Aqp7, Aqp8, Aqp9, Aqr, Araf, Arap1, Arap2, Arap3, Arb2a, Arc, Arcn1, Arel1, Arf1, Arf2, Arf3, Arf4, Arf5, Arf6, Arfgap1, Arfgap2, Arfgap3, Arfgef1, Arfgef2, Arfgef3,
Arfip1, Arfip2, Arfrp1, Arg2, Arglu1, Arhgap1, Arhgap10, Arhgap11a, Arhgap12, Arhgap15, Arhgap17, Arhgap18, Arhgap19, Arhgap21, Arhgap22, Arhgap23, Arhgap24, Arhgap25, Arhgap26, Arhgap27, Arhgap29, Arhgap30, Arhgap31, Arhgap32, Arhgap33,
Arhgap35, Arhgap39, Arhgap4, Arhgap45, Arhgap6, Arhgap8, Arhgap9, Arhgdia, Arhgdib, Arhgdig, Arhgef1, Arhgef10, Arhgef10l, Arhgef11, Arhgef12, Arhgef15, Arhgef16, Arhgef17, Arhgef18, Arhgef19, Arhgef2, Arhgef25, Arhgef26, Arhgef3, Arhgef33,
Arhgef37, Arhgef39, Arhgef4, Arhgef40, Arhgef6, Arhgef7, Arhgef9, Arid1a, Arid1b, Arid2, Arid3a, Arid3b, Arid3c, Arid4a, Arid4b, Arid5a, Arid5b, Arih1, Arih2, Ark2n, Arl1, Arl10, Arl13b, Arl14, Arl14ep,
Arl15, Arl16, Arl2, Arl2bp, Arl3, Arl4a, Arl4c, Arl4d, Arl5a, Arl5b, Arl5c, Arl6, Arl6ip1, Arl6ip4, Arl6ip5, Arl6ip6, Arl8a, Arl8b, Armc1, Armc10, Armc2, Armc5, Armc6, Armc7, Armc8,
Armc9, Armcx1, Armcx3, Armcx4, Armcx5, Armh1, Armh3, Arnt, Arpc1a, Arpc1b, Arpc2, Arpc3, Arpc4, Arpc5, Arpc5l, Arpin, Arpp19, Arpp21, Arrb1, Arrb2, Arrdc1, Arrdc2, Arrdc3, Arrdc5, Arsa,
Arsb, Arsg, Arsk, Art2b, Art3, Art4, Art5, Artn, Arv1, Arvcf, As3mt, Asah1, Asap1, Asap2, Asb1, Asb10, Asb11, Asb13, Asb14, Asb15, Asb16, Asb2, Asb3, Asb5, Asb6,
Asb7, Asb8, Ascc1, Ascc2, Ascc3, Ascl4, Asf1a, Asf1b, Ash1l, Ash2l, Asic1, Asic3, Asic4, Asl, Asns, Asnsd1, Aspdh, Aspg, Asph, Asphd1, Aspm, Aspscr1, Asrgl1, Ass1, Aste1,
Astl, Astn1, Astn2, Asxl1, Asxl2, Atad1, Atad2, Atad2b, Atad3a, Atad5, Atat1, Atcay, Ate1, Atf1, Atf2, Atf3, Atf4, Atf5, Atf6, Atf6b, Atf7, Atf7ip, Atf7ip2, Atg10, Atg101,
Atg12, Atg13, Atg14, Atg16l1, Atg16l2, Atg2a, Atg2b, Atg3, Atg4a, Atg4b, Atg4c, Atg4d, Atg5, Atg5lrt, Atg7, Atg9a, Atg9b, Atic, Atl1, Atl2, Atl3, Atm, Atmin, Atn1, Atoh8,
Atosa, Atosb, Atox1, Atp10a, Atp10d, Atp11a, Atp11b, Atp11c, Atp12a, Atp13a1, Atp13a2, Atp13a3, Atp13a4, Atp1a1, Atp1a2, Atp1a3, Atp1b1, Atp1b2, Atp1b3, Atp23, Atp2a1, Atp2a2, Atp2a3, Atp2b1, Atp2b4,
Atp2c1, Atp2c2, Atp5f1a, Atp5f1b, Atp5f1c, Atp5f1d, Atp5f1e, Atp5if1, Atp5mc1, Atp5mc2, Atp5mc3, Atp5me, Atp5mf, Atp5mg, Atp5mj, Atp5mk, Atp5pb, Atp5pd, Atp5pf, Atp5po, Atp6ap1, Atp6ap2, Atp6v0a1, Atp6v0a2, Atp6v0b,
Atp6v0c, Atp6v0d1, Atp6v0d2, Atp6v0e, Atp6v1a, Atp6v1b2, Atp6v1c1, Atp6v1d, Atp6v1e1, Atp6v1f, Atp6v1g1, Atp6v1g2, Atp6v1h, Atp7a, Atp7b, Atp8a1, Atp8a2, Atp8b2, Atp8b4, Atp8b5, Atp9a, Atp9b, Atpaf1, Atpaf2, Atpsckmt,
Atr, Atraid, Atrip, Atrn, Atrnl1, Atrx, Atxn1, Atxn10, Atxn1l, Atxn2, Atxn2l, Atxn3, Atxn7, Atxn7l1, Atxn7l2, Atxn7l3, Atxn7l3b, AU040320, AU041133, Auh, Aunip, Aup1, Aurka, Aurkaip1, Aurkb,
Aurkc, Auts2, Aven, Avil, Avl9, Avpi1, Avpr1b, Avpr2, AW146154, AW551984, AW554918, Axdnd1, Axin1, Axin2, Axl, Azgp1, Azi2, Azin1, Azin2, B230217C12Rik, B230307C23Rik, B2m, B3galnt2, B3galt4, B3galt5,
B3galt6, B3gat3, B3glct, B3gnt2, B3gnt3, B3gnt4, B3gnt5, B3gnt6, B3gnt9, B430218F22Rik, B430305J03Rik, B4galnt1, B4galnt3, B4galt1, B4galt2, B4galt3, B4galt4, B4galt5, B4galt7, B4gat1, B930094E09Rik, B9d1, B9d2, Babam1, Babam2,
Bacc1, Bace1, Bace2, Bach1, Bach2, Bad, Bag1, Bag3, Bag4, Bag5, Bag6, Bahcc1, Bahd1, Baiap2, Baiap2l1, Baiap3, Bak1, Bambi, Banf1, Bank1, Banp, Bap1, Bard1, Barhl1, Batf,
Batf2, Batf3, Bax, Baz1a, Baz1b, Baz2a, Baz2b, Bbc3, Bbip1, Bbof1, Bbs1, Bbs10, Bbs12, Bbs2, Bbs4, Bbs5, Bbs7, Bbs9, Bbx, BC016579, BC024978, BC025920, BC034090, BC035044, BC035947,
BC048507, BC048562, BC049762, BC051665, BC106179, Bcap29, Bcap31, Bcar3, Bcas1, Bcas2, Bcas3, Bcat2, Bccip, Bcdin3d, Bckdha, Bckdhb, Bckdk, Bcl10, Bcl11a, Bcl11b, Bcl2, Bcl2a1b, Bcl2a1c, Bcl2a1d, Bcl2l1,
Bcl2l11, Bcl2l12, Bcl2l13, Bcl2l14, Bcl2l2, Bcl3, Bcl6, Bcl6b, Bcl7a, Bcl7b, Bcl7c, Bcl9, Bclaf1, Bclaf3, Bco2, Bcor, Bcorl1, Bcr, Bcs1l, Bdh1, Bdh2, Bdkrb1, Bdnf, Bdp1, Becn1,
Bend3, Bend4, Bend5, Bend6, Bend7, Best3, Bet1, Bet1l, Bex6, Bfar, Bfsp1, Bfsp2, Bglap2, Bgn, Bhlha15, Bhlhb9, Bhlhe40, Bhlhe41, Bicd1, Bicd2, Bicdl1, Bicra, Bicral, Bid, Bik,
Bin2, Bin3, Birc2, Birc3, Birc5, Birc6, Birc7, Bivm, Blcap, Blk, Blm, Blmh, Blnk, Bloc1s1, Bloc1s2, Bloc1s3, Bloc1s4, Bloc1s5, Bloc1s6, Bltp1, Bltp3a, Bltp3b, Blvra, Blvrb, Blzf1,
Bmal1, Bmal2, Bmf, Bmi1, Bmp1, Bmp10, Bmp2, Bmp2k, Bmp4, Bmp5, Bmp6, Bmp7, Bmp8a, Bmpr1a, Bmpr2, Bms1, Bmyc, Bnip1, Bnip2, Bnip3, Bnip3l, Bod1, Bod1l, Bok, Bola1,
Bola2, Bola3, Boll, Bop1, Bora, Borcs5, Borcs6, Borcs7, Borcs8, Bpgm, Bphl, Bpi, Bpifa2, Bpifb4, Bpnt1, Bpnt2, Bptf, Braf, Brap, Brat1, Brca1, Brca2, Brcc3, Brd1, Brd10,
Brd2, Brd3, Brd4, Brd7, Brd8, Brd9, Brdt, Brf1, Brf2, Bri3, Bri3bp, Brip1, Brix1, Brk1, Brme1, Brms1, Brms1l, Brox, Brpf1, Brpf3, Brs3, Brsk2, Brwd1, Brwd3, Bscl2,
Bsdc1, Bsg, Bsn, Bsnd, Bst1, Bst2, Btaf1, Btbd1, Btbd10, Btbd16, Btbd19, Btbd2, Btbd6, Btbd7, Btbd8, Btbd9, Btc, Btd, Btf3, Btf3l4, Btg1, Btg1c, Btg2, Btg3, Btk,
Btla, Btn1a1, Btnl1, Btnl10, Btnl2, Btnl9, Btrc, Bub1, Bub1b, Bub3, Bud13, Bud23, Bud31, Bysl, Bzw1, Bzw2, C130073F10Rik, C1d, C1galt1, C1galt1c1, C1qb, C1qbp, C1ql1, C1ql4, C1qtnf1,
C1qtnf12, C1qtnf6, C1ra, C1rb, C1rl, C1s1, C1s2, C2, C2cd2, C2cd2l, C2cd3, C2cd5, C3, C3ar1, C5ar1, C5ar2, C730034F03Rik, C8a, C8b, C8g, Ca11, Ca12, Ca13, Ca14, Ca15,
Ca2, Ca3, Ca5a, Ca6, Ca7, Ca8, Ca9, Caap1, Cab39, Cab39l, Cabcoco1, Cabin1, Cables2, Cabp1, Cabp2, Cabp4, Cabyr, Cacfd1, Cachd1, Cacna1a, Cacna1c, Cacna1d, Cacna1e, Cacna1g, Cacna1s,
Cacna2d1, Cacna2d2, Cacnb1, Cacnb2, Cacnb3, Cacng2, Cacng8, Cactin, Cacul1, Cacybp, Cad, Cadm3, Cadm4, Cadps, Cadps2, Cage1, Calcoco1, Calcr, Calcrl, Cald1, Calhm2, Calhm6, Calm1, Calm2, Calm3,
Calr, Calr3, Calr4, Calu, Camk1, Camk1d, Camk1g, Camk2b, Camk2d, Camk2g, Camk2n2, Camk4, Camkk2, Camkmt, Caml, Camsap1, Camsap2, Camta1, Camta2, Cand1, Cand2, Cant1, Canx, Cap1, Cap2,
Capn1, Capn10, Capn15, Capn2, Capn3, Capn5, Capn7, Capns1, Caprin1, Caprin2, Capza1, Capza2, Capzb, Card10, Card11, Card19, Card6, Carf, Carhsp1, Carinh, Carm1, Carmil1, Carmil2, Carmil3, Carnmt1,
Cars1, Cars2, Casc3, Casd1, Cask, Caskin1, Caskin2, Casp1, Casp16, Casp2, Casp3, Casp4, Casp6, Casp7, Casp8, Casp8ap2, Casp9, Casq1, Cass4, Cast, Castor1, Castor2, Casz1, Cat, Catip,
Catsper2, Catsperd, Catspere2, Catsperg1, Catsperh, Catsperz, Cav1, Cavin3, Cbarp, Cbfa2t2, Cbfa2t3, Cbfb, Cbl, Cblb, Cblc, Cbll1, Cbln3, Cbr1, Cbr1b, Cbr3, Cbr4, Cbs, Cbx1, Cbx2, Cbx4,
Cbx5, Cbx6, Cbx7, Cbx8, Cby1, Cby3, Cc2d1a, Cc2d1b, Ccar1, Ccar2, Ccdc102a, Ccdc107, Ccdc112, Ccdc116, Ccdc117, Ccdc12, Ccdc120, Ccdc121rt3, Ccdc122, Ccdc124, Ccdc125, Ccdc126, Ccdc127, Ccdc13, Ccdc134,
Ccdc136, Ccdc137, Ccdc138, Ccdc14, Ccdc141, Ccdc146, Ccdc148, Ccdc15, Ccdc150, Ccdc157, Ccdc159, Ccdc162, Ccdc163, Ccdc166, Ccdc167, Ccdc169, Ccdc17, Ccdc170, Ccdc171, Ccdc174, Ccdc18, Ccdc180, Ccdc181, Ccdc182, Ccdc184,
Ccdc185, Ccdc186, Ccdc187, Ccdc191, Ccdc196, Ccdc198, Ccdc200, Ccdc22, Ccdc24, Ccdc25, Ccdc27, Ccdc28a, Ccdc28b, Ccdc30, Ccdc32, Ccdc33, Ccdc34, Ccdc38, Ccdc39, Ccdc40, Ccdc42, Ccdc43, Ccdc47, Ccdc50, Ccdc51,
Ccdc57, Ccdc59, Ccdc6, Ccdc61, Ccdc62, Ccdc63, Ccdc66, Ccdc69, Ccdc71, Ccdc71l, Ccdc73, Ccdc74a, Ccdc77, Ccdc78, Ccdc7a, Ccdc7b, Ccdc80, Ccdc82, Ccdc83, Ccdc85b, Ccdc85c, Ccdc86, Ccdc87, Ccdc88a, Ccdc88b,
Ccdc88c, Ccdc9, Ccdc90b, Ccdc91, Ccdc92, Ccdc92b, Ccdc93, Ccdc97, Ccdc9b, Cchcr1, Ccin, Cckar, Cckbr, Ccl12, Ccl2, Ccl22, Ccl25, Ccl27a, Ccl28, Ccl3, Ccl4, Ccl5, Ccl6, Ccl9, Ccm2,
Ccn2, Ccn3, Ccn4, Ccn5, Ccn6, Ccna2, Ccnb1, Ccnb2, Ccnc, Ccnd2, Ccnd3, Ccndbp1, Ccne1, Ccne2, Ccnf, Ccng1, Ccng2, Ccnh, Ccni, Ccnj, Ccnk, Ccnl1, Ccnl2, Ccno, Ccnq,
Ccnt1, Ccnt2, Ccny, Ccnyl1, Ccp110, Ccpg1, Ccr1, Ccr10, Ccr2, Ccr3, Ccr4, Ccr5, Ccr6, Ccr7, Ccr8, Ccr9, Ccrl2, Ccs, Ccsap, Ccser1, Ccser2, Cct2, Cct3, Cct4, Cct5,
Cct6b, Cct7, Cct8, Ccz1, Cd101, Cd151, Cd160, Cd163, Cd164, Cd164l2, Cd180, Cd19, Cd1d1, Cd2, Cd200r1, Cd200r3, Cd200r4, Cd22, Cd244a, Cd247, Cd248, Cd24a, Cd27, Cd274, Cd276,
Cd28, Cd2ap, Cd2bp2, Cd300e, Cd300ld3, Cd300lf, Cd320, Cd36, Cd37, Cd38, Cd3d, Cd3e, Cd3g, Cd4, Cd40, Cd40lg, Cd44, Cd46, Cd47, Cd48, Cd5, Cd52, Cd53, Cd55, Cd6,
Cd63, Cd68, Cd69, Cd7, Cd70, Cd72, Cd74, Cd79a, Cd79b, Cd80, Cd81, Cd82, Cd83, Cd84, Cd86, Cd8b1, Cd93, Cd96, Cd99l2, Cda, Cdadc1, Cdan1, Cdc123, Cdc14a, Cdc14b,
Cdc16, Cdc20, Cdc20b, Cdc23, Cdc25a, Cdc25b, Cdc25c, Cdc26, Cdc27, Cdc34, Cdc37, Cdc37l1, Cdc40, Cdc42, Cdc42bpa, Cdc42bpb, Cdc42bpg, Cdc42ep2, Cdc42ep3, Cdc42ep4, Cdc42se1, Cdc42se2, Cdc45, Cdc50a, Cdc5l,
Cdc6, Cdc7, Cdc73, Cdca2, Cdca3, Cdca4, Cdca5, Cdca7, Cdca8, Cdcp2, Cdh13, Cdh15, Cdh17, Cdh20, Cdh22, Cdh23, Cdh24, Cdh5, Cdhr1, Cdhr18, Cdhr4, Cdhr5, Cdin1, Cdip1, Cdipt,
Cdiptos, Cdk1, Cdk10, Cdk11b, Cdk12, Cdk13, Cdk14, Cdk16, Cdk17, Cdk18, Cdk19, Cdk2, Cdk20, Cdk2ap1, Cdk2ap2, Cdk4, Cdk5, Cdk5r1, Cdk5rap1, Cdk5rap2, Cdk5rap3, Cdk6, Cdk7, Cdk8, Cdk9,
Cdkal1, Cdkl1, Cdkl2, Cdkl3, Cdkl4, Cdkl5, Cdkn1a, Cdkn1b, Cdkn1c, Cdkn2a, Cdkn2aip, Cdkn2b, Cdkn2c, Cdkn2d, Cdkn3, Cdnf, Cdon, Cdpf1, Cdr1, Cdr2, Cdr2l, Cds2, Cdt1, Cdv3, Cdyl,
Ceacam1, Ceacam2, Ceacam9, Cebpa, Cebpb, Cebpg, Cebpz, Cebpzos, Cecr2, Cela3b, Celf1, Celf2, Celf3, Celf5, Celf6, Celsr1, Celsr3, Cemip2, Cenatac, Cenpa, Cenpc1, Cenpe, Cenpf, Cenph, Cenpi,
Cenpk, Cenpl, Cenpm, Cenpn, Cenpo, Cenpp, Cenps, Cenpt, Cenpu, Cenpv, Cenpw, Cenpx, Cep104, Cep112, Cep120, Cep126, Cep128, Cep131, Cep135, Cep152, Cep162, Cep164, Cep170, Cep19, Cep192,
Cep20, Cep250, Cep290, Cep295, Cep295nl, Cep350, Cep41, Cep44, Cep55, Cep57, Cep57l1, Cep63, Cep68, Cep70, Cep72, Cep76, Cep78, Cep83, Cep85, Cep85l, Cep89, Cep95, Cep97, Cept1, Cercam,
Cerk, Cerkl, Cers2, Cers4, Cers5, Cers6, Cert1, Ces1a, Ces1f, Ces2g, Ces2h, Ces5a, Cetn2, Cetn3, Cetn4, Cfap100, Cfap119, Cfap126, Cfap184, Cfap20, Cfap210, Cfap251, Cfap263, Cfap298, Cfap299,
Cfap300, Cfap36, Cfap410, Cfap44, Cfap45, Cfap46, Cfap52, Cfap53, Cfap54, Cfap57, Cfap58, Cfap61, Cfap65, Cfap69, Cfap70, Cfap73, Cfap74, Cfap77, Cfap91, Cfap97, Cfap97d1, Cfb, Cfdp1, Cfhr2, Cfi,
Cfl1, Cfl2, Cflar, Cfp, Cftr, Cgas, Cggbp1, Cgrrf1, Chac1, Chac2, Chad, Chadl, Chaf1a, Chaf1b, Champ1, Chchd1, Chchd2, Chchd2l2, Chchd3, Chchd4, Chchd5, Chchd6, Chchd7, Chd1, Chd1l,
Chd2, Chd3, Chd4, Chd5, Chd6, Chd7, Chd8, Chd9, Chek1, Chek2, Cherp, Chfr, Chi3l1, Chia1, Chic2, Chid1, Chil3, Chil5, Chil6, Chit1, Chka, Chkb, Chl1, Chm, Chml,
Chmp1a, Chmp1b2, Chmp2a, Chmp2b, Chmp3, Chmp4b, Chmp5, Chmp6, Chmp7, Chn1, Chn2, Chodl, Chordc1, Chp1, Chpf, Chpf2, Chpt1, Chrac1, Chrdl2, Chrm4, Chrm5, Chrna3, Chrna5, Chrna9, Chrnb1,
Chrnb2, Chrnb4, Chrnd, Chrne, Chst10, Chst11, Chst12, Chst14, Chst15, Chst2, Chst3, Chst8, Chsy1, Chtf18, Chtf8, Chtop, Chuk, Churc1, Ciao1, Ciao2a, Ciao2b, Ciao3, Ciapin1, Ciart, Cib1,
Cib2, Cib4, Cibar1, Cibar2, Cic, Ciita, Cilk1, Cilp2, Cimap1b, Cimap1d, Cimap2, Cimap3, Cimip2a, Cimip2b, Cimip2c, Cimip3, Cimip4, Cimip5, Cinp, Cip2a, Cipc, Cirbp, Cirsr, Cisd1, Cisd2,
Cisd3, Cish, Cit, Cited1, Cited2, Cited4, Ciz1, Ckap2, Ckap2l, Ckap4, Ckap5, Ckb, Cklf, Ckm, Cks1b, Cks2, Clasp1, Clasp2, Clasrp, Clba1, Clca3a1, Clca3a2, Clca4b, Clcc1, Clcf1,
Clcn1, Clcn2, Clcn3, Clcn4, Clcn5, Clcn6, Clcn7, Clcnka, Cldn10, Cldn12, Cldn13, Cldn14, Cldn15, Cldn34c1, Cldn4, Cldn7, Cldn9, Cldnd1, Cldnd2, Clec10a, Clec12a, Clec16a, Clec18a, Clec2d, Clec2e,
Clec2i, Clec4a1, Clec4a2, Clec4g, Clec7a, Clgn, Clhc1, Clic1, Clic4, Clic5, Clint1, Clip1, Clip2, Clip3, Clk1, Clk2, Clk3, Clk4, Cln3, Cln5, Cln6, Cln8, Clnk, Clns1a, Clock,
Clp1, Clpb, Clpp, Clpsl2, Clptm1, Clptm1l, Clpx, Clspn, Clstn1, Clstn3, Clta, Cltb, Cltc, Cltrn, Clu, Cluh, Clybl, Cma2, Cmah, Cmas, Cmc1, Cmc2, Cmc4, Cmip, Cmklr1,
Cmpk1, Cmpk2, Cmss1, Cmtm3, Cmtm6, Cmtm7, Cmtr1, Cmtr2, Cmya5, Cnbd2, Cnbp, Cndp2, Cnep1r1, Cnfn, Cnga1, Cngb1, Cnih1, Cnih2, Cnih3, Cnih4, Cnksr1, Cnksr3, Cnn3, Cnnm2, Cnnm3,
Cnnm4, Cnot1, Cnot10, Cnot11, Cnot12, Cnot2, Cnot3, Cnot4, Cnot6, Cnot6l, Cnot7, Cnot8, Cnot9, Cnp, Cnppd1, Cnpy1, Cnpy2, Cnpy3, Cnpy4, Cnr2, Cnrip1, Cnst, Cntd1, Cntf, Cntfr,
Cntln, Cntn2, Cntnap1, Cntnap2, Cntnap3, Cntrl, Cntrob, Coa3, Coa4, Coa5, Coa6, Coa7, Coa8, Coasy, Cobl, Cobll1, Cog1, Cog2, Cog3, Cog4, Cog5, Cog6, Cog7, Cog8, Coil,
Col11a2, Col13a1, Col15a1, Col17a1, Col18a1, Col1a1, Col22a1, Col23a1, Col25a1, Col26a1, Col2a1, Col4a5, Col5a1, Col6a2, Col6a3, Col9a2, Col9a3, Colec11, Colgalt1, Colq, Commd1, Commd10, Commd1b, Commd2, Commd3,
Commd4, Commd5, Commd6, Commd7, Commd8, Commd9, Comp, Comt, Comtd1, Cop1, Copa, Copb1, Copb2, Cope, Copg1, Copg2, Coprs, Cops2, Cops3, Cops4, Cops5, Cops6, Cops7a, Cops7b, Cops8,
Cops9, Copz1, Copz2, Coq10b, Coq2, Coq3, Coq4, Coq5, Coq6, Coq7, Coq8a, Coq8b, Coq9, Corin, Coro1a, Coro1b, Coro1c, Coro2a, Coro2b, Coro6, Coro7, Cotl1, Cox10, Cox11, Cox14,
Cox15, Cox16, Cox17, Cox18, Cox19, Cox20, Cox4i1, Cox5a, Cox5b, Cox5b-ps, Cox6a1, Cox6a2, Cox6b1, Cox6c, Cox7a1, Cox7a2, Cox7a2l, Cox7b, Cox7c, Cox8a, Coxfa4, Coxfa4l2, Coxfa4l3, Cp, Cpa3,
Cpa4, Cpa5, Cpap, Cpb2, Cpd, Cpe, Cpeb2, Cpeb3, Cpeb4, Cped1, Cplane1, Cplane2, Cplx2, Cplx3, Cpm, Cpne1, Cpne2, Cpne3, Cpne4, Cpne7, Cpne8, Cpne9, Cpox, Cpped1, Cpsf1,
Cpsf2, Cpsf3, Cpsf4, Cpsf4l, Cpsf6, Cpsf7, Cpt1a, Cpt1b, Cpt1c, Cpt2, Cptp, Cpxm1, Cr1l, Cr2, Crabp2, Cracr2a, Cracr2b, Cradd, Cramp1, Crat, Crb1, Crb2, Crb3, Crbn, Crcp,
Crct1, Creb1, Creb3, Creb3l2, Creb3l3, Creb5, Crebl2, Crebrf, Crebzf, Creg1, Creld1, Creld2, Crem, Crhbp, Crhr2, Crim1, Crip1, Crip2, Cript, Cripto, Crisp1, Crisp2, Crisp3, Crispld2, Crk,
Crkl, Crlf1, Crlf2, Crlf3, Crls1, Crmp1, Crnkl1, Crocc, Crot, Crtap, Crtc1, Crtc2, Crtc3, Cry1, Cry2, Cryab, Cryba1, Cryba4, Crybb1, Crybg1, Crybg2, Crybg3, Crygb, Crygn, Cryl1,
Cryz, Cryzl1, Cryzl2, Cs, Csde1, Cse1l, Csf1, Csf1r, Csf2, Csf2rb, Csf2rb2, Csf3r, Csgalnact1, Csgalnact2, Csk, Csn1s1, Csn2, Csn3, Csnk1a1, Csnk1d, Csnk1e, Csnk1g1, Csnk1g2, Csnk1g3, Csnk2a1,
Csnk2a2, Csnk2b, Cspg4b, Cspp1, Csrnp1, Csrnp2, Csrnp3, Csrp1, Csrp2, Cst12, Cst13, Cst3, Cst7, Cstad, Cstb, Cstdc1, Cstdc6, Cstf1, Cstf2, Cstf2t, Cstf3, Ct47, Ctbp1, Ctbp2, Ctbs,
Ctc1, Ctcf, Ctdnep1, Ctdp1, Ctdsp1, Ctdsp2, Ctdspl, Ctdspl2, Cth, Ctif, Ctla2a, Ctla2b, Ctla4, Ctnna1, Ctnna2, Ctnna3, Ctnnal1, Ctnnb1, Ctnnbip1, Ctnnbl1, Ctnnd1, Ctns, Ctps1, Ctps2, Ctr9,
Ctsa, Ctsb, Ctsc, Ctsd, Ctse, Ctsh, Ctsl, Ctso, Ctss, Ctsw, Ctsz, Cttn, Cttnbp2, Cttnbp2nl, Ctu1, Ctu2, Ctxn2, Ctxn3, Ctxnd2, Cuedc1, Cuedc2, Cul1, Cul2, Cul3, Cul4a,
Cul4b, Cul5, Cul7, Cul9, Cuta, Cutc, Cux1, Cux2, Cwc15, Cwc22, Cwc25, Cwc27, Cwf19l1, Cwf19l2, Cxadr, Cxcl10, Cxcl11, Cxcl2, Cxcr3, Cxcr4, Cxcr5, Cxcr6, Cxxc1, Cxxc4, Cxxc5,
Cyb561, Cyb561a3, Cyb561d1, Cyb561d2, Cyb5a, Cyb5b, Cyb5d1, Cyb5d2, Cyb5r1, Cyb5r3, Cyb5r4, Cyb5rl, Cyba, Cybb, Cybc1, Cybrd1, Cyc1, Cycs, Cyfip1, Cyfip2, Cyhr1, Cyld, Cym, Cyp11a1, Cyp11b1,
Cyp17a1, Cyp20a1, Cyp27a1, Cyp2d10, Cyp2d12, Cyp2j6, Cyp2j9, Cyp2r1, Cyp2s1, Cyp2t4, Cyp2u1, Cyp2w1, Cyp39a1, Cyp3a44, Cyp4b1, Cyp4f13, Cyp4f16, Cyp4f18, Cyp4v3, Cyp51, Cypt4, Cyren, Cyria, Cyrib, Cysltr1,
Cysltr2, Cystm1, Cyth1, Cyth2, Cyth3, Cyth4, Cytip, Czib, D16Ertd472e, D17H6S53E, D2hgdh, D3Ertd751e, D5Ertd579e, D630039A03Rik, D630045J12Rik, D6Ertd527e, D8Ertd738e, D930020B18Rik, D930048N14Rik, Daam1, Dab2, Dab2ip, Dact3, Dad1, Dagla,
Daglb, Dalrd3, Dap, Dap3, Dapk2, Dapk3, Dapp1, Dars1, Dars2, Daxx, Dazap1, Dazap2, Dbf4, Dbh, Dbi, Dbil5, Dbn1, Dbndd2, Dbnl, Dbp, Dbr1, Dbt, Dcaf1, Dcaf10, Dcaf11,
Dcaf12, Dcaf13, Dcaf15, Dcaf17, Dcaf4, Dcaf5, Dcaf6, Dcaf7, Dcaf8, Dcakd, Dcbld2, Dcdc2b, Dck, Dclk1, Dclk2, Dclre1a, Dclre1b, Dclre1c, Dcn, Dcp1a, Dcp1b, Dcp2, Dcph1, Dcps, Dcst1,
Dctd, Dctn1, Dctn2, Dctn3, Dctn4, Dctn5, Dctn6, Dctpp1, Dcun1d1, Dcun1d2, Dcun1d3, Dcun1d4, Dcun1d5, Dcxr, Dda1, Ddah2, Ddb1, Ddb2, Ddc, Ddhd1, Ddhd2, Ddias, Ddit3, Ddit4, Ddit4l,
Ddn, Ddost, Ddr1, Ddr2, Ddrgk1, Ddt, Ddx1, Ddx10, Ddx11, Ddx17, Ddx18, Ddx19a, Ddx19b, Ddx20, Ddx21, Ddx23, Ddx24, Ddx25, Ddx27, Ddx28, Ddx31, Ddx39a, Ddx39b, Ddx3x, Ddx3y,
Ddx41, Ddx42, Ddx43, Ddx46, Ddx47, Ddx49, Ddx50, Ddx51, Ddx52, Ddx54, Ddx55, Ddx56, Ddx59, Ddx6, Ddx60, Deaf1, Decr1, Decr2, Dedd, Dedd2, Def6, Def8, Defb18, Defb25, Defb30,
Degs1, Degs2, Dek, Dele1, Dennd10, Dennd11, Dennd1a, Dennd1b, Dennd1c, Dennd2a, Dennd2b, Dennd2c, Dennd2d, Dennd3, Dennd4a, Dennd4b, Dennd4c, Dennd5a, Dennd5b, Dennd6a, Dennd6b, Denr, Depdc1a, Depdc1b, Depdc5,
Depdc7, Deptor, Dera, Derl1, Derl2, Derl3, Derpc, Desi1, Desi2, Det1, Dexi, Dffa, Dffb, Dgat1, Dgat2, Dgcr2, Dgcr6, Dgcr8, Dgka, Dgkd, Dgkg, Dgki, Dgkq, Dgkz, Dglucy,
Dguok, Dhcr24, Dhcr7, Dhdds, Dhdh, Dhfr, Dhodh, Dhps, Dhrs1, Dhrs11, Dhrs13, Dhrs3, Dhrs4, Dhrs7, Dhrs7b, Dhrs9, Dhtkd1, Dhx15, Dhx16, Dhx29, Dhx30, Dhx32, Dhx33, Dhx34, Dhx35,
Dhx36, Dhx37, Dhx38, Dhx40, Dhx57, Dhx58, Dhx8, Dhx9, Diablo, Diaph1, Diaph2, Diaph3, Dicer1, Dido1, Dimt1, Dio1, Dip2a, Dip2b, Dip2c, Dipk1a, Dipk1b, Dipk2a, Dis3, Dis3l, Dis3l2,
Disp1, Disp2, Disp3, Dixdc1, Dkc1, Dlat, Dld, Dlec1, Dleu7, Dlg1, Dlg2, Dlg3, Dlg4, Dlgap4, Dlgap5, Dlk1, Dll1, Dll3, Dll4, Dlst, Dlx1, Dlx2, Dlx4, Dmac1, Dmac2,
Dmac2l, Dmap1, Dmbx1, Dmd, Dmkn, Dmpk, Dmrt1, Dmrta2, Dmrtb1, Dmtf1, Dmtn, Dmwd, Dmxl1, Dmxl2, Dna2, Dnaaf1, Dnaaf10, Dnaaf11, Dnaaf19, Dnaaf2, Dnaaf4, Dnaaf5, Dnah1, Dnah10, Dnah11,
Dnah12, Dnah17, Dnah2, Dnah6, Dnah7c, Dnah8, Dnai1, Dnai2, Dnai3, Dnai4, Dnai7, Dnaja1, Dnaja2, Dnaja3, Dnaja4, Dnajb1, Dnajb11, Dnajb12, Dnajb13, Dnajb14, Dnajb2, Dnajb3, Dnajb4, Dnajb5, Dnajb6,
Dnajb9, Dnajc1, Dnajc10, Dnajc11, Dnajc12, Dnajc13, Dnajc14, Dnajc15, Dnajc16, Dnajc17, Dnajc18, Dnajc19, Dnajc2, Dnajc21, Dnajc24, Dnajc25, Dnajc27, Dnajc28, Dnajc3, Dnajc30, Dnajc4, Dnajc5, Dnajc5b, Dnajc6, Dnajc7,
Dnajc8, Dnajc9, Dnal1, Dnal4, Dnali1, Dnase1, Dnase1l1, Dnase1l2, Dnase1l3, Dnase2a, Dnase2b, Dnhd1, Dnlz, Dnm1, Dnm1l, Dnm2, Dnm3, Dnmbp, Dnmt1, Dnmt3a, Dnmt3b, Dnmt3l, Dnpep, Dnph1, Dntt,
Dnttip1, Dnttip2, Doc2a, Dock1, Dock10, Dock11, Dock2, Dock3, Dock4, Dock5, Dock6, Dock7, Dock8, Dock9, Dohh, Dok1, Dok2, Dok3, Dolk, Dolpp1, Donson, Dop1a, Dop1b, Dot1l, Dpagt1,
Dpcd, Dpep2, Dpf1, Dpf2, Dpf3, Dph1, Dph2, Dph3, Dph5, Dph6, Dph7, Dpm1, Dpm2, Dpm3, Dpp3, Dpp4, Dpp6, Dpp7, Dpp8, Dpp9, Dppa2, Dpy19l1, Dpy19l3, Dpy19l4, Dpy30,
Dpysl2, Dpysl3, Dpysl5, Dqx1, Dr1, Dram1, Dram2, Drap1, Drc10, Drc11l, Drc2, Drc3, Drc4, Drc8, Drd1, Drg1, Drg2, Drgx, Drosha, Drp2, Dsc2, Dscc1, Dsel, Dsn1, Dst,
Dstn, Dstyk, Dtd1, Dtd2, Dtl, Dtnb, Dtnbp1, Dtwd1, Dtwd2, Dtx1, Dtx2, Dtx3, Dtx3l, Dtx4, Dtymk, Duox2, Duoxa2, Dus1l, Dus2, Dus3l, Dus4l, Dusp1, Dusp10, Dusp11, Dusp12,
Dusp13, Dusp14, Dusp15, Dusp16, Dusp18, Dusp19, Dusp2, Dusp22, Dusp23, Dusp28, Dusp29, Dusp3, Dusp4, Dusp5, Dusp6, Dusp7, Dusp8, Dut, Dux, Dvl1, Dvl2, Dvl3, Dxo, Dym, Dync1h1,
Dync1i1, Dync1i2, Dync1li1, Dync1li2, Dync2h1, Dync2i1, Dync2li1, Dynll1, Dynll2, Dynlrb1, Dynlrb2, Dynlt1, Dynlt2b, Dynlt4, Dynlt5, Dyrk1a, Dyrk1b, Dyrk2, Dyrk3, Dyrk4, Dzank1, Dzip1, Dzip3, E030030I06Rik, E130114P18Rik,
E130116L18Rik, E130208F15Rik, E2f1, E2f2, E2f3, E2f4, E2f5, E2f6, E2f7, E2f8, E4f1, Eaf1, Eaf2, Eapp, Ears2, Ebag9, Ebf1, Ebf2, Ebi3, Ebna1bp2, Ebp, Ebpl, Ecd, Ece1, Ece2,
Ecel1, Ech1, Echdc1, Echdc3, Echs1, Eci1, Eci2, Ecm1, Ecpas, Ecrg4, Ecscr, Ecsit, Ect2, Edar, Edc3, Edc4, Eddm13, Edem1, Edem2, Edem3, Edf1, Edn1, Edn2, Edrf1, Eea1,
Eed, Eef1a1, Eef1akmt1, Eef1akmt2, Eef1akmt3, Eef1akmt4, Eef1b2, Eef1d, Eef1e1, Eef1g, Eef2, Eef2k, Eef2kmt, Eefsec, Eeig1, Eeig2, Eepd1, Efcab11, Efcab14, Efcab15, Efcab3, Efcab5, Efcab7, Efcab8, Efcab9
